Therapeutic Target Database, clinical trial target

Drugs by highest clinical status
Phase 2: Lirilumab (modulator)

Function: Could be a regulatory protein, possibly participating in receptor-mediated signal transduction at the plasma membrane. Has guanine nucleotide-binding activity but undetectable intrinsic GTPase activity.
Class: Small GTPase superfamily
Synonyms: RASlike protein KIR; GTPbinding protein GEM; GTPbinding mitogeninduced Tcell protein
Gene: GEM
Target: RAS-like protein KIR (GEM)
